# ZNF202 (zinc finger protein 202)

Organism: Homo sapiens
Source: ChEA3 tissue library, urinary
Content: genes co-expressed with the factor in samples of this tissue

Co-expressed genes (300):
NUP160, POLE2, USP28, WDR75, CCNJ, TEX10, MSH2, BUB1B, PUS7, BUD13, MSH6, SART3, SMARCD1, RMI2, NASP, INTS8, NAP1L1, NUP93, NAE1, MMS19, WDHD1, CTPS2, TDP1, KIF15, RFC4,
RBM12, MARS1, RCC2, ZBTB39, NAT10, PLK4, NUP88, ARHGAP19, CPAP, IPO5, KDM1A, RAD54B, ERCC3, ELP1, CCNB2, CHST10, HMGXB4, HNRNPA1, BOD1, TIMELESS, DDX31, DDIAS, LARS1, COPG2, NLN,
MCM6, CDCA7, C18orf54, CCDC77, SKA3, CHD1L, DEPDC1B, FANCG, IQCB1, CABLES2, SAAL1, DNA2, RPUSD4, ZWILCH, ORC1, TTLL4, CNOT9, GLMN, CDCA7L, ILF3, UNG, PPP1CC, LMNB1, STK26, NCBP1,
ARHGAP11A, PSIP1, TCERG1, ZW10, EWSR1, METTL3, CENPH, VRK1, DESI2, RCOR2, SET, DHX33, TSTD2, XRCC5, DSCC1, TP53, MASTL, CAD, FUBP1, TTI1, CNOT8, ZSCAN9, NOP2, CDC25C, NOL11,
MTA3, DDX47, ZNF146, NUP54, SYNCRIP, XPO5, HSDL1, XPOT, IMPDH2, ALG8, CKAP5, TRIM36, NOLC1, MCM3, CAVIN4, TRAIP, TTK, CDC7, TSR1, CCDC138, PIP5K1A, SMARCC1, NUDT11, SELENOV, WASF1,
CHEK1, PAICS, NDC1, KNSTRN, HNRNPL, PIMREG, CNTROB, HSP90AB1, RFXAP, CCNB1, ZNF182, SUPT16H, NUSAP1, ZNF473, ZNF30, USP39, SLC16A1, CDK5RAP1, DHX9, PSRC1, POLR3G, KIF22, ZSCAN21, PCYOX1L, C4orf46,
CSE1L, HSF2, CBX2, NFRKB, MSANTD3-TMEFF1, SEPHS1, BUB1, CDK1, LIG1, NUP205, MGME1, SAE1, SINHCAF, GNL2, PLEKHA8, LAS1L, NPM1, NKAIN1, SIRT1, SRSF7, OCRL, ZBTB12, GDAP1, ADD2, ZCCHC3,
FGD1, STIP1, ZBTB5, SRSF3, DTL, CENPO, KIF20A, JADE3, RAD54L, KIF23, EXOSC9, WDCP, CLNS1A, CCNA2, DLGAP5, ZNF398, KIF2C, NUF2, HAUS6, KIF11, CCNB1IP1, CLK2, DDX42, AURKC, UTP20,
SALL2, MTNAP1, ZNF263, ROBO1, CAMKV, PPRC1, NT5DC2, NUDCD1, POLR1B, IARS1, TFCP2, BORA, GEMIN5, DBF4, FANCA, PREP, E2F5, NUDT21, IGF2BP3, BLM, NFYA, PRIM1, ZNF134, SF3A3, DROSHA,
MRPS27, KIF18A, RNF34, ZNF317, APEX1, CDK5RAP2, GYG2, PPAT, SLC5A6, ZNF251, ZNF589, INTS7, CCDC15, RPL4, CDC16, RP11-746P2.3, SPINDOC, CKAP2, CIP2A, EZH2, CEP85, IGF2BP2, ERCC6L, KPNA2, KIF4A,
KLHL23, RAD51, BCAT1, DHX15, LARP1, EXOSC10, C19orf84, NCAPG2, ZBTB9, MCMBP, DDX21, TARS1, HEATR1, CDCA2, NCAPG, FUBP3, TOP2A, HNRNPC, MTHFD2, RPAP3, PHF13, MTA2, CUL1, IGLV5-52, RP4-756H11.5,
GTF3C3, PCID2, MIS18BP1, MELK, RAVER2, FANCI, CASC3, EIF2AK4, BUB3, SRSF2, HEATR6, SMC2, RACGAP1, REPS1, RIOK2, MIOS, TDG, KIF7, PPP2R5D, POLE, SMC4, MCM4, MAGED4B, TMCO6, PMS1
